microRNA set: RP3-404F18.5
Species: Homo sapiens
Database: miEAA, NPInter mature

microRNAs (1):
- hsa-miR-106a-3p
